Organism: Rattus norvegicus
Source: miEAA, NPInter mature

microRNAs (1):
rno-miR-125a-5p

microRNA set: MCL-1
